# Increased Airway Resistance (MP:0010935)

Organism: Mus musculus
Source: Enrichr library KOMP2 Mouse Phenotypes 2022
Set type: genes associated with a phenotype
Resource: https://www.mousephenotype.org/

Genes (12):
- Amelx (amelogenin, X-linked)
- Anxa1 (annexin A1)
- Apbb1ip (amyloid beta precursor protein binding family B member 1 interacting protein)
- Asb4 (ankyrin repeat and SOCS box-containing 4)
- Ddi2 (DNA-damage inducible protein 2)
- Dtx4 (deltex 4, E3 ubiquitin ligase)
- Fam167a (family with sequence similarity 167, member A)
- Fam221a (family with sequence similarity 221, member A)
- Ltn1 (listerin E3 ubiquitin protein ligase 1)
- Marchf8 (membrane associated ring-CH-type finger 8)
- Prdm8 (PR domain containing 8)
- Sox14 (SRY (sex determining region Y)-box 14)
